# PROTON-TRANSPORTING TWO-SECTOR ATPASE COMPLEX, CATALYTIC DOMAIN

Organism: Homo sapiens
Source: Enrichr library COMPARTMENTS Curated 2025
Set type: proteins located in a subcellular compartment
Resource: https://compartments.jensenlab.org/Search

Genes (17):
- ATP5F1A (ATP synthase F1 subunit alpha)
- ATP5F1B (ATP synthase F1 subunit beta)
- ATP5F1C (ATP synthase F1 subunit gamma)
- ATP5F1D (ATP synthase F1 subunit delta)
- ATP5F1E (ATP synthase F1 subunit epsilon)
- ATP6V1A (ATPase H+ transporting V1 subunit A)
- ATP6V1B1 (ATPase H+ transporting V1 subunit B1)
- ATP6V1B2 (ATPase H+ transporting V1 subunit B2)
- ATP6V1C1 (ATPase H+ transporting V1 subunit C1)
- ATP6V1C2 (ATPase H+ transporting V1 subunit C2)
- ATP6V1D (ATPase H+ transporting V1 subunit D)
- ATP6V1E1 (ATPase H+ transporting V1 subunit E1)
- ATP6V1F (ATPase H+ transporting V1 subunit F)
- ATP6V1G1 (ATPase H+ transporting V1 subunit G1)
- ATP6V1G2 (ATPase H+ transporting V1 subunit G2)
- ATP6V1G3 (ATPase H+ transporting V1 subunit G3)
- ATP6V1H (ATPase H+ transporting V1 subunit H)
